# tricuspid valve formation

Organism: Mus musculus
Source: Gene Ontology annotations
Aspect: biological process
Evidence codes: IEA electronic annotation; IMP mutant phenotype; TAS traceable author statement

The developmental process pertaining to the initial formation of the tricuspid valve from unspecified parts. This process begins with the specific processes that contribute to the appearance of the discrete structure and ends when the structural rudiment is recognizable.

Genes annotated directly (4):
- Gata4 (GATA binding protein 4): involved in, TAS PMID:14614148
- Hey2 (hairy/enhancer-of-split related with YRPW motif 2): acts upstream of or within, IMP PMID:15297376
- Zfpm1 (zinc finger protein, multitype 1): involved in, IMP PMID:14614148; IEA
- Zfpm2 (zinc finger protein, multitype 2): involved in, TAS PMID:14614148; IEA

Identifier: GO:0003195
Parent terms: is a atrioventricular valve formation; part of tricuspid valve morphogenesis
